Organism: Drosophila melanogaster
Source: FlyBase phenotype annotations (phenotypic class, or the anatomical structure affected)

Genes whose perturbation gives this phenotype (2):
- ptc (patched): ptc<16> (somatic clone) PMID:11171398
- net (net): net<Ch86>

Phenotype: marginal wing cell
Wing cell (intervein) region between wing vein L1, the costal vein (anterior wing margin) and wing vein L2 (Ferris, 1950; Lindsley and Zimm, 1992).
Identifier: FBbt:00004771
Parent terms: is a wing cell
